Gene list: condensed chromosome (GO:0000793)
Species: Danio rerio
Database: FishEnrichr library GO Cellular Component 2018
Set type: genes annotated to a Gene Ontology cellular component

Genes (10):
- brd4 (bromodomain containing 4)
- cdc14b (cell division cycle 14B)
- dmc1 (DNA meiotic recombinase 1)
- fancd2 (FA complementation group D2)
- ncapd2 (non-SMC condensin I complex, subunit D2)
- ncapd3 (non-SMC condensin II complex, subunit D3)
- ncapg (non-SMC condensin I complex, subunit G)
- rad50 (RAD50 homolog, double strand break repair protein)
- rad51 (RAD51 recombinase)
- tmpoa (thymopoietin a)
